# luteinizing hormone secretion

Organism: Homo sapiens
Source: Gene Ontology annotations
Aspect: biological process
Evidence codes: IEA electronic annotation; IMP mutant phenotype

The regulated release of luteinizing hormone, a gonadotropic glycoprotein hormone secreted by the anterior pituitary.

Genes annotated directly (2):
- TBX3 (T-box transcription factor 3): involved in, IMP PMID:12116211
- FOXD1 (forkhead box D1): involved in, IEA

Identifier: GO:0032275
Parent terms: is a gonadotropin secretion
